Disease: Malignant neoplasm of female breast
Species: Homo sapiens
Database: DisGeNET, all sources
UMLS: C0235653
Class: Neoplastic Process

Score 0.1 to 0.3 (3):
- BRCA1 (BRCA1 DNA repair associated)
- BRCA2 (BRCA2 DNA repair associated)
- ERBB2 (erb-b2 receptor tyrosine kinase 2)

Score below 0.1, mostly text-mined (68):
- TP53 (tumor protein p53)
- AR (androgen receptor)
- ESR1 (estrogen receptor 1)
- PALB2 (partner and localizer of BRCA2)
- COMT (catechol-O-methyltransferase)
- CYP19A1 (cytochrome P450 family 19 subfamily A member 1)
- PGR (progesterone receptor)
- CHEK2 (checkpoint kinase 2)
- KLK3 (kallikrein related peptidase 3)
- CYP17A1 (cytochrome P450 family 17 subfamily A member 1)
- FGFR2 (fibroblast growth factor receptor 2)
- PHB1 (prohibitin 1)
- PTEN (phosphatase and tensin homolog)
- TGFB1 (transforming growth factor beta 1)
- RASSF1 (Ras association domain family member 1)
- NAT2 (N-acetyltransferase 2)
- ALDH2 (aldehyde dehydrogenase 2 family member)
- APC (APC regulator of Wnt signaling pathway)
- ATM (ATM serine/threonine kinase)
- CCND1 (cyclin D1)
- BCL2 (BCL2 apoptosis regulator)
- CDH1 (cadherin 1)
- CDKN1B (cyclin dependent kinase inhibitor 1B)
- COX11 (cytochrome c oxidase copper chaperone COX11)
- CYP1A1 (cytochrome P450 family 1 subfamily A member 1)
- CYP1B1 (cytochrome P450 family 1 subfamily B member 1)
- DACH1 (dachshund family transcription factor 1)
- DDT (D-dopachrome tautomerase)
- EGFR (epidermal growth factor receptor)
- GATA3 (GATA binding protein 3)
- HFE (homeostatic iron regulator)
- IFNA2 (interferon alpha 2)
- IGF2 (insulin like growth factor 2)
- LASP1 (LIM and SH3 protein 1)
- MCC (MCC regulator of Wnt signaling pathway)
- MKI67 (marker of proliferation Ki-67)
- MUTYH (mutY DNA glycosylase)
- MYC (MYC proto-oncogene, bHLH transcription factor)
- NBN (nibrin)
- OGG1 (8-oxoguanine DNA glycosylase)
- PAX5 (paired box 5)
- PAX6 (paired box 6)
- PCNA (proliferating cell nuclear antigen)
- PIK3CA (phosphatidylinositol-4,5-bisphosphate 3-kinase catalytic subunit alpha)
- RAD51B (RAD51 paralog B)
- RARRES2 (retinoic acid receptor responder 2)
- RPA2 (replication protein A2)
- SIX1 (SIX homeobox 1)
- SLC2A1 (solute carrier family 2 member 1)
- TGFB2 (transforming growth factor beta 2)
- VDR (vitamin D receptor)
- ZNF217 (zinc finger protein 217)
- CXCR4 (C-X-C motif chemokine receptor 4)
- PPM1D (protein phosphatase, Mg2+/Mn2+ dependent 1D)
- NR1I2 (nuclear receptor subfamily 1 group I member 2)
- BCL2L11 (BCL2 like 11)
- CILK1 (ciliogenesis associated kinase 1)
- ESYT1 (extended synaptotagmin 1)
- LATS2 (large tumor suppressor kinase 2)
- TOX3 (TOX high mobility group box family member 3)
- CD274 (CD274 molecule)
- MAP3K20 (mitogen-activated protein kinase kinase kinase 20)
- NLRP2 (NLR family pyrin domain containing 2)
- MIB1 (MIB E3 ubiquitin protein ligase 1)
- PPP1R2C (PPP1R2 family member C)
- BRIP1 (BRCA1 interacting DNA helicase 1)
- ABCC11 (ATP binding cassette subfamily C member 11)
- LYPD4 (LY6/PLAUR domain containing 4)
